Disease: cataract 19 multiple types
Species: Rattus norvegicus
Database: Rat Genome Database disease ontology annotations
Description: A cataract that has material basis in homozygous mutation in the LIM2 gene on chromosome 19q13.
Identifier: DOID:0110263
Synonyms: CATARACT 19; CTRCT19; LIM2-RELATED CONDITION
Parent terms: is a autosomal recessive disease; is a cataract
Evidence codes: ISO sequence orthology; ISS sequence or structural similarity

Genes annotated directly (1):
- Lim2 (lens intrinsic membrane protein 2): ISO from OMIM; ISO from ClinVar PMID:17576681; ISS from MouseDO
